X-linked Charcot-Marie-Tooth disease type 4
Homo sapiens, Orphanet rare diseases and associated genes

A rare genetic, axonal, peripheral sensorimotor neuropathy, characterized by an X-linked recessive inheritance pattern and the neonatal- to early childhood-onset of severe, slowly progressive, distal muscle weakness and atrophy (in particular of the peroneal group), as well as sensory impairment (with the lower extremities being more affected than the upper extremities), pes cavus, areflexia and hammertoes. Sensorineural hearing loss and cognitive impairment may also be associated. Females are asymptomatic and do not display the phenotype.

Identifier: ORPHA:101078
Parent terms: is a X-linked Charcot-Marie-Tooth disease

Associated genes (1):
- AIFM1 (apoptosis inducing factor mitochondria associated 1): disease-causing germline mutation(s), PMID:23217327
